NANOG-16518401
Mus musculus, Enrichr library ESCAPE

Study: PMID:16518401
Set type: gene sets from embryonic stem cell studies: binding targets, perturbation responses, interactions and screen hits
Resource: http://www.maayanlab.net/ESCAPE/

Up-regulated or higher (109):
A2m Actn3 Aldoc Ankrd37 Anp32a Apobec3 B4galnt4 Bhlhe40 Bmf Bnip3 Cadm1 Ccng2 Cdc73 Cdyl2 Cep55 Clybl Cobl Coxfa4l2 Dnajc6 Dtx1 Egln3 Egr1 Eras Esrrb Fblim1
Fgf17 Fgf4 Fhod3 Firre Fstl1 Fut9 Fxyd6 Fyttd1 Fzd5 G2e3 Gcat Gli2 Gng3 Gpc3 H1f0 Hck Hsf2bp Idi1 Ier3 Ifitm1 Ifitm2 Ift43 Igf2bp2 Inhbb Jam2
Kat6b Kit Lck Ldhb Lima1 Lin7c LOC100045988 LOC100046802 LOC677369 Lrrc2 Lrrc34 Manba Marcks Mcf2 Mical1 Mmut Mras Mymx Nampt Nanog NANOGPD Ndrg2 Nup62 Ooep Patl2
Pclaf Pdcl2 Pdk1 Pfkp Plac8 Pnma2 Polr3g Ppp1r14a Prelid2 Pycard Pycr1 Qprt Samtor Sfrp1 Slc11a1 Slc16a3 Slc6a15 Slc7a3 Smc1b Sorl1 Stag3 Stat6 Sycp3 Tcl1 Tet2
Tex14 Tpi1 Tst Tti1 Tubb2a-ps2 Tubb2b Zfp266 Zfp799 Zic5

Down-regulated or lower (237):
Pdrg1, Gata3, AU046084, Tdpoz1, Nelfa, Peg10, Rexo2, LOC100039010, Eif1a, BB287469, Csrnp1, Prickle1, LOC100038995, Rps3, Ccno, Cyp7b1, Anxa3, H4c6, Folr1, Slc4a2, Stk31, AU018829, Krtap4-13, Pmm2, S100a6,
1110019D14Rik, LOC100047556, Eif1ad12, Abhd3, Snai1, Usp17lc, DUXBL, Hacd2, Trim43a, LOC100045906, Phlda1, Plk3, H4c17, Glipr1, Mep1b, Tdrd3, Procr, Dcaf12l1, Dmkn, Eif1ad8, Gabra1, Heca, Gbx2, Eif1ad15, D7Zem2,
Usp17la, H4c14, Lgals6, Gm5279, Hspa1a, Lmx1a, Gm13057, Spta1, Slfnlnc, Kitl, Msantd5f1, 5430402O13Rik, LOC100040112, Glis2, Eif1ad7, Ccser1, MGC118608, Gadd45g, Ccn1, Pdgfa, Tinagl1, Cwc22, Id2, Gm13040, Pdzd2,
Cobll1, Zscan4c, Ascl2, Lxn, Pla2g7, Hspa1b, H2bc8, Arg2, Coch, LOC100041712, Tax1bp3, Rpl13, Sdc4, GM13295, Glrx2, Zfp560, C130073F10Rik, Cdkn1c, Eif1ad10, Vgll3, LOC639910, Sfmbt2, Abhd5, Nodal, Gm4850,
Fgfbp1, Krtap4-21, Arhgef26, Zscan4-ps2, Psip1, Ldoc1, Mbnl3, Tcstv6a, Cyb5d1, Mfap3l, Pcdh8, Cphx1, Ddx4, Ly6a, Plac1, Plin2, LOC100041641, Plaur, LOC100046656, Crct1, LOC100040125, Plpp3, Slc40a1, Fgf1, Limch1,
Tcstv1a, Fam13b, Gm9222, H4c12, Pon2, Lonp2, Adamts9, Sos2, Cyp2s1, Irgm1, Ldlrap1, Bex6, Spesp1, H4c3, Gm7850, Lrpap1, AU015836, Satb2, Mylpf, Lurap1l, Abcb1b, Tcstv3, H4c4, Sgce, Calml4,
3110040M04Rik, Zscan4f, Klf6, H4c11, Krtap4-20, Zfp352, Slc25a20, H4c16, Scamp1, Lgals1, Phlda3, Tbx20, Zscan4-ps3, H4c9, Pmaip1, Lpar6, Calcoco2, Bmi1, Gm13597, Slc30a2, Lrrn4, LOC100038935, Id1, Cpb2, Hmox1,
H1f2, Pdgfrl, Sptbn1, Foxa1, Or1j21, Hs6st2, Ift70b, H4c2, 9530059O14Rik, Hmgxb4, 2700079J08Rik, LOC665718, Nefl, Afap1, Nat8f2, BC061212, Pramel6, Plk2, Gm6685, Lrrc28, Stox1, Pierce1, Gm13043, Tfpi, Mex3b,
Usp17ld, Plagl1, AF067063, Ccn2, Edn2, Krt18, Gadd45b, Nlrp4f, Naalad2, Gm11544, Mlana, Phc2, Noct, Perp, Anxa1, H2bc3, Mgll, Krt8, Gcm2, LOC641136, H4c1, Igfbp3, Itga8, Magea9, Acyp2,
Rhox6, Pramel35, Gata2, H4c8, Selenop, Ca2, LOC640794, Zfand2a, Pou4f2, Prex2, Krt7, Bhmt
